Organism: Homo sapiens
Source: Enrichr library TISSUES Curated 2025 (part 1 of 2)
Set type: genes or proteins expressed in a tissue or cell type
Resource: https://tissues.jensenlab.org/Search

Genes (4373):
A2M, AACS, AANAT, AATF, ABCA12, ABCA5, ABCA8, ABCB5, ABCC10, ABCC11, ABCC12, ABCC8, ABCF1, ABHD1, ABHD11, ABHD12, ABHD15, ABHD17A, ABHD2, ABRAXAS1, ABT1, ACACA, ACAD10, ACBD5, ACE,
ACE2, ACKR3, ACOT9, ACP3, ACP4, ACR, ACRV1, ACSBG1, ACSBG2, ACSL1, ACSL4, ACSL6, ACSS1, ACTG2, ACTL6A, ACTL7A, ACTL7B, ACTL8, ACTL9, ACTR1A, ACTR1B, ACTR8, ACTRT1, ACTRT2, ACVR2A,
ACYP1, ADAD1, ADAD2, ADAM11, ADAM18, ADAM2, ADAM20, ADAM21, ADAM28, ADAM29, ADAM30, ADAM32, ADAM33, ADAM7, ADAMTS13, ADAMTSL1, ADAMTSL5, ADARB1, ADCK5, ADCY10, ADCY5, ADCYAP1, ADCYAP1R1, ADD1, ADGB,
ADGRA2, ADGRE5, ADGRF4, ADGRG1, ADGRG2, ADH1B, ADH7, ADNP2, ADO, ADORA3, ADPGK, ADPRM, ADRA1A, ADRA1D, ADRA2A, ADRB2, ADSS1, AFF2, AFF3, AFG2A, AGBL1, AGBL2, AGBL3, AGBL5, AGFG1,
AGPAT3, AGXT2, AHCTF1, AHCY, AHCYL1, AHI1, AHNAK2, AIDA, AIF1, AIG1, AJUBA, AK1, AK4, AK7, AK8, AK9, AKAP1, AKAP12, AKAP13, AKAP14, AKAP3, AKAP4, AKAP8, AKR1B10, AKR1B15,
AKR1C1, AKR1C2, AKR1C3, AKR1C8, AKR1E2, AKT1, AKT1S1, AKT3, ALDH1A2, ALDH1B1, ALDH3A2, ALDH3B1, ALDH5A1, ALDH9A1, ALG13, ALG5, ALKBH2, ALKBH6, ALKBH7, ALMS1, ALPK3, ALS2CL, AMBRA1, AMHR2, AMMECR1L,
AMN1, AMOTL1, AMPD2, AMPD3, ANAPC11, ANAPC4, ANAPC7, ANGEL1, ANHX, ANKAR, ANKEF1, ANKIB1, ANKLE2, ANKMY1, ANKMY2, ANKRD12, ANKRD13A, ANKRD13B, ANKRD16, ANKRD20A1, ANKRD23, ANKRD26, ANKRD27, ANKRD28, ANKRD31,
ANKRD34A, ANKRD36B, ANKRD37, ANKRD44, ANKRD45, ANKRD49, ANKRD53, ANKRD6, ANKRD7, ANLN, ANO1, ANO10, ANO4, ANO6, ANP32B, ANTXR1, ANXA2, AOPEP, AP1M2, AP2A2, AP2B1, AP3M1, AP3M2, AP4E1, AP5S1,
APLF, APLP2, APMAP, APOA1, APOBEC4, APOL3, APOLD1, APPBP2, AQP5, AQP8, AREG, AREL1, ARFGAP1, ARFGAP2, ARFGAP3, ARFGEF1, ARFIP2, ARG2, ARGLU1, ARHGAP11A, ARHGAP11B, ARHGAP12, ARHGAP19, ARHGAP20, ARHGAP22,
ARHGAP27, ARHGAP30, ARHGAP33, ARHGAP36, ARHGAP42, ARHGAP44, ARHGAP45, ARHGAP5, ARHGEF10, ARHGEF12, ARHGEF26, ARHGEF3, ARHGEF39, ARHGEF40, ARHGEF6, ARHGEF7, ARID2, ARID3B, ARID4B, ARID5B, ARL13A, ARL15, ARL4C, ARL6, ARL8B,
ARMC10, ARMC12, ARMC2, ARMC3, ARMC8, ARMCX3, ARMCX4, ARMH4, ARPC4-TTLL3, ARPP21, ARRB2, ARRDC4, ARSA, ARSD, ARSK, ART3, ART5, ARTN, ARV1, ASAH1, ASAP3, ASB17, ASB5, ASB7, ASB9,
ASCC3, ASF1B, ASIC3, ASMTL, ASNS, ASPG, ASPSCR1, ASRGL1, ASXL1, ASXL2, ASXL3, ASZ1, ATAD2, ATE1, ATF7IP2, ATG10, ATG16L1, ATG4A, ATG4B, ATG4C, ATG7, ATG9A, ATG9B, ATIC, ATL1,
ATL2, ATL3, ATOSA, ATP10A, ATP11B, ATP11C, ATP1A4, ATP1B1, ATP2C2, ATP5F1A, ATP5IF1, ATP5MK, ATP5PO, ATP6AP1, ATP6AP2, ATP6V0A1, ATP6V1E2, ATP8A2, ATP8B2, ATP8B3, ATP9B, ATPAF1, ATPSCKMT, ATRIP, ATXN2L,
ATXN7, AUH, AURKAIP1, AURKC, AXDND1, AZGP1, AZIN2, B3GALNT2, B3GLCT, B3GNT2, B4GALNT2, B4GALNT3, B4GALT1, BAG2, BAG3, BAG6, BAHD1, BANF2, BARHL1, BAZ1A, BAZ1B, BAZ2A, BAZ2B, BBC3, BBIP1,
BBOF1, BBS4, BBS5, BBX, BCAP29, BCAR1, BCAR3, BCKDHB, BCL2, BCL2L13, BCL9L, BCLAF1, BDKRB2, BDP1, BEND2, BEND4, BIRC2, BLOC1S3, BLTP1, BLTP2, BLTP3B, BLVRA, BLZF1, BMP2K, BMP8B,
BMPR1A, BMPR1B, BMX, BOD1, BOD1L1, BOD1L2, BOLL, BORCS7, BPIFA3, BPIFB1, BPIFB2, BPNT1, BPNT2, BRAF, BRAT1, BRCA1, BRD10, BRD2, BRD4, BRD8, BRDT, BRF1, BRMS1L, BRS3, BRSK1,
BSDC1, BSPH1, BSPRY, BTBD1, BTBD6, BTBD7, BTBD9, BTG4, BTRC, BUB1, BUB3, C1QTNF6, C1QTNF7, C1QTNF9B, C2CD2, C2CD3, CA14, CAB39, CABIN1, CABLES1, CABS1, CABYR, CACHD1, CACNA1H, CACUL1,
CACYBP, CADPS2, CALCOCO1, CALHM6, CALML4, CALR3, CAMK2B, CAMSAP1, CAMSAP3, CAND1, CAND2, CAPN11, CAPSL, CAPZA3, CARD16, CARHSP1, CARNMT1, CARS1, CASC3, CASKIN2, CASP1, CASP4, CATSPER1, CATSPER2, CATSPERD,
CATSPERE, CATSPERG, CATSPERH, CATSPERT, CBFA2T2, CBLL1, CBLL2, CBY2, CC2D1B, CC2D2B, CCAR2, CCDC102B, CCDC110, CCDC112, CCDC116, CCDC117, CCDC12, CCDC126, CCDC127, CCDC13, CCDC136, CCDC14, CCDC146, CCDC169-SOHLH2, CCDC170,
CCDC178, CCDC18, CCDC180, CCDC181, CCDC182, CCDC186, CCDC187, CCDC191, CCDC33, CCDC34, CCDC38, CCDC39, CCDC40, CCDC42, CCDC59, CCDC6, CCDC62, CCDC63, CCDC68, CCDC70, CCDC81, CCDC86, CCDC87, CCDC88A, CCDC90B,
CCDC91, CCDC92, CCDC93, CCDC9B, CCIN, CCL11, CCL13, CCNA1, CCNB2, CCNB3, CCNG1, CCNI, CCNL1, CCNL2, CCNP, CCNY, CCNYL1, CCP110, CCRL2, CCT2, CCT5, CCT6B, CCZ1B, CD2BP2, CD300LG,
CD44, CD46, CD52, CD84, CD86, CDADC1, CDC123, CDC14C, CDC20, CDC20B, CDC25B, CDC25C, CDC42BPA, CDC42EP3, CDC42EP4, CDC50A, CDC7, CDCA2, CDCA3, CDH12, CDH13, CDH15, CDH2, CDH24, CDHR1,
CDIP1, CDIPT, CDK10, CDK12, CDK14, CDK15, CDK16, CDK17, CDK19, CDK2AP1, CDK5, CDK5RAP2, CDK8, CDKAL1, CDKL3, CDKN2AIP, CDNF, CDR2, CDSN, CDY1, CDY1B, CDY2A, CDY2B, CDYL, CEACAM19,
CEACAM21, CEBPZ, CELA2A, CELA3A, CELF1, CEND1, CENPC, CENPI, CENPP, CENPU, CEP104, CEP112, CEP120, CEP128, CEP135, CEP152, CEP164, CEP170, CEP19, CEP192, CEP290, CEP295NL, CEP41, CEP43, CEP44,
CEP70, CEP76, CEP85, CEP85L, CEP95, CEP97, CERS3, CES2, CETN1, CETN3, CFAP100, CFAP119, CFAP161, CFAP206, CFAP210, CFAP221, CFAP251, CFAP263, CFAP43, CFAP45, CFAP46, CFAP52, CFAP53, CFAP54, CFAP58,
CFAP61, CFAP65, CFAP69, CFAP70, CFAP73, CFAP74, CFAP77, CFAP91, CFAP97, CFH, CGAS, CGGBP1, CGREF1, CHAMP1, CHCHD4, CHD1L, CHD6, CHDH, CHEK1, CHFR, CHIC1, CHKA, CHMP4B, CHMP7, CHPF,
CHPT1, CHST9, CHURC1-FNTB, CIAPIN1, CIART, CIB4, CIBAR1, CILP, CIMAP1A, CIMAP3, CIMIP2A, CIP2A, CIPC, CIRSR, CIZ1, CKAP2, CKAP2L, CKS1B, CLASP1, CLASP2, CLCN2, CLCN3, CLDN12, CLDN14, CLDN5,
CLDND2, CLEC10A, CLEC12B, CLEC1B, CLEC20A, CLEC2D, CLEC4M, CLIC1, CLIP4, CLMN, CLN3, CLPB, CLPSL1, CLPX, CLTC, CLTCL1, CLU, CLUH, CMPK2, CMTM1, CMTM2, CMTM6, CMTR1, CMTR2, CNBD2,
CNEP1R1, CNKSR2, CNN1, CNNM1, CNNM3, CNOT1, CNOT10, CNOT12, CNOT2, CNOT3, CNOT4, CNOT6L, CNOT7, CNOT8, CNOT9, CNST, CNTD1, CNTN3, CNTN4, CNTROB, COA6, COA7, COBL, COG2, COG4,
COG5, COL13A1, COL17A1, COL23A1, COL6A5, COL9A2, COMMD4, COPB1, COPB2, COPE, COPS7B, COQ5, COQ9, COTL1, COX17, COX20, COX6A1, COX6B2, COX7A2L, CPA5, CPAMD8, CPEB3, CPLANE1, CPNE4, CPOX,
CPSF2, CPXM2, CRACD, CRAMP1, CRCP, CREB1, CREBRF, CREM, CRISP2, CRISPLD1, CRISPLD2, CRY1, CRY2, CRYBG3, CRYGB, CRYGD, CRYGN, CRYZ, CRYZL1, CS, CSE1L, CSMD3, CSNK1A1L, CSNK1G2, CSNK1G3,
CSPP1, CSRP3, CST8, CST9L, CSTB, CSTF1, CSTF2T, CSTF3, CSTL1, CT83, CTAGE1, CTAGE6, CTAGE8, CTCFL, CTNNA1, CTNNA2, CTNNBL1, CTNND1, CTNS, CTPS1, CTPS2, CTRB2, CTSF, CTSL, CTSS,
CTSZ, CTTN, CUL2, CUL3, CUL4B, CUL5, CUL7, CUL9, CWC15, CWC22, CWF19L2, CXCL10, CXCL16, CXCR3, CXXC1, CYB561, CYB5B, CYB5R1, CYB5R2, CYB5R3, CYB5R4, CYLC1, CYLC2, CYP11A1, CYP39A1,
CYP4F22, CYP4F8, CYS1, CYTH1, CYTH2, CYTIP, DAGLB, DALRD3, DAND5, DAOA, DARS2, DAW1, DAZ2, DAZ3, DAZ4, DAZAP1, DAZAP2, DAZL, DBF4, DBN1, DCAF1, DCAF11, DCAF12, DCAF13, DCAF15,
DCAF16, DCAF4, DCAF4L1, DCAF4L2, DCAF6, DCAF8L1, DCBLD2, DCDC1, DCP1B, DCST1, DCST2, DCTD, DCTN4, DCXR, DDAH1, DDHD1, DDHD2, DDI1, DDI2, DDIAS, DDX10, DDX11, DDX19B, DDX20, DDX24,
DDX25, DDX28, DDX3Y, DDX4, DDX43, DDX52, DDX53, DDX55, DECR2, DEDD, DEFB105A, DEFB105B, DEFB106A, DEFB106B, DEFB107A, DEFB107B, DEFB108B, DEFB118, DEFB119, DEFB121, DEFB123, DEFB124, DEFB125, DEFB126, DEFB127,
DEFB128, DEFB129, DEFB132, DEK, DENND1B, DENND2B, DENND2C, DENND4C, DENND5B, DENND6A, DENND6B, DEPDC5, DEPDC7, DERL3, DERPC, DEUP1, DGAT2, DGCR8, DGKD, DGKE, DGKH, DHCR24, DHCR7, DHDDS, DHODH,
DHRS1, DHRSX, DHX15, DHX29, DHX32, DHX33, DHX36, DHX40, DHX57, DIAPH3, DIDO1, DIO2, DIPK1C, DIPK2A, DIS3, DIS3L2, DISP1, DKK2, DKKL1, DLEC1, DLGAP1, DLGAP2, DLGAP3, DLX3, DLX4,
DMAC1, DMAC2, DMD, DMPK, DMRT1, DMRT2, DMRT3, DMRTA1, DMRTA2, DMRTB1, DMRTC1, DMRTC1B, DMRTC2, DMTF1, DNAAF1, DNAAF11, DNAAF19, DNAAF3, DNAAF6, DNAH1, DNAH10, DNAH11, DNAH12, DNAH17, DNAH2,
DNAH3, DNAH5, DNAH7, DNAH8, DNAI1, DNAI2, DNAI3, DNAI4, DNAI7, DNAJA1, DNAJA4, DNAJB1, DNAJB12, DNAJB13, DNAJB14, DNAJB6, DNAJB8, DNAJC10, DNAJC15, DNAJC16, DNAJC25, DNAJC27, DNAJC30, DNAJC5B, DNAJC5G,
DNAL4, DNHD1, DNLZ, DNMT3A, DNMT3B, DNTT, DNTTIP2, DOCK11, DOCK8, DONSON, DPEP2, DPEP3, DPP4, DPP8, DPPA3, DPPA4, DPT, DPY19L1, DPY19L2, DPY19L3, DPYSL2, DR1, DRC1, DRC11, DRC2,
DRC4, DRC5, DRC7, DRC8, DRC9, DSC3, DSE, DSG1, DSG4, DSN1, DSPP, DSTN, DTL, DUOXA1, DUSP10, DUSP12, DUSP15, DUSP19, DUSP28, DUSP4, DUSP6, DUSP7, DYDC1, DYDC2, DYM,
DYNC1I2, DYNC1LI2, DYNC2H1, DYNC2LI1, DYNLRB1, DYNLRB2, DYNLT1, DYNLT2B, DYRK1B, DYRK3, DYRK4, DZANK1, DZIP1, DZIP1L, DZIP3, E2F7, E2F8, EARS2, EBF1, EBPL, ECD, ECHDC1, ECM1, ECM2, ECT2,
EDC4, EDDM3A, EDDM3B, EDEM1, EDEM3, EDNRA, EDNRB, EDRF1, EEF1AKMT1, EEF1E1, EEF1G, EEIG1, EFCAB10, EFCAB12, EFCAB3, EFCAB5, EFCAB6, EFHB, EFHC2, EFHD2, EFNB3, EFR3A, EGFLAM, EGLN2, EGR1,
EGR2, EGR3, EHMT1, EID3, EIF2AK3, EIF2AK4, EIF2B3, EIF2B4, EIF2D, EIF2S3B, EIF3A, EIF3L, EIF4B, EIF4E, EIF4ENIF1, EIF4G3, EIF5, EIF5AL1, EIF5B, ELAVL2, ELL2, ELL3, ELMO1, ELMO2, ELMOD2,
ELOA2, ELOVL2, ELOVL5, ELOVL7, ELP2, ELP4, EMC1, EMC10, EMG1, EMILIN3, EML3, EML5, EML6, EMSY, ENAH, ENDOV, ENGASE, ENKUR, ENOX1, ENPP2, ENPP3, ENPP6, ENSA, ENTHD1, EP400,
EPB41L5, EPC1, EPC2, EPHA10, EPHA6, EPHX1, EPHX2, EPPIN, EPPIN-WFDC6, EPPK1, EPRS1, EPS8, EPS8L2, EQTN, ERAP1, ERC2, ERCC2, ERCC6, ERCC6L2, ERFE, ERG, ERGIC1, ERGIC2, ERI1, ERI2,
ERICH3, ERLIN2, ERLN, ERMARD, ERMP1, ERN1, ERO1B, ERP29, ERRFI1, ERVW-1, ESCO2, ESPN, ESR2, ESRRB, ESYT3, ETAA1, ETF1, ETFBKMT, ETNK2, ETV2, ETV5, ETV6, EXD1, EXO1, EXOC1,
EXOC3, EXOC3L2, EXOC4, EXTL3, EYA4, EZH2, F3, FAF1, FAHD2B, FAIM, FAM111A, FAM111B, FAM133B, FAM13B, FAM149B1, FAM161B, FAM162A, FAM163A, FAM170A, FAM170B, FAM181A, FAM184A, FAM186B, FAM187B, FAM209A,
FAM209B, FAM20A, FAM217B, FAM220A, FAM241B, FAM24B, FAM53A, FAM76B, FAM81B, FAM8A1, FAM9B, FAM9C, FANCB, FANCE, FANCM, FANK1, FAR2, FARP2, FARSA, FARSB, FASTK, FAT2, FATE1, FBF1, FBH1,
FBLIM1, FBXL13, FBXL17, FBXL19, FBXL22, FBXL5, FBXL7, FBXO11, FBXO15, FBXO21, FBXO24, FBXO31, FBXO33, FBXO38, FBXO4, FBXO7, FBXO9, FBXW10, FBXW5, FCER1A, FCGR2A, FCHSD2, FDXR, FECH, FEM1C,
FER, FER1L5, FEZ2, FEZF1, FGD4, FGD5, FGF22, FGF8, FGF9, FGFR1, FHL5, FHOD1, FIGNL1, FIP1L1, FITM2, FKBP15, FKBP5, FKBP6, FLACC1, FLG, FLT3, FLYWCH1, FMNL3, FMO5, FMR1NB,
FNBP4, FNDC1, FNDC3A, FNDC3B, FNDC7, FNDC8, FOLH1, FOXA1, FOXD4, FOXD4L1, FOXJ1, FOXK1, FOXM1, FOXP1, FRAT1, FREM1, FRK, FRMD1, FRMD4B, FRMD8, FRMPD1, FRYL, FSCB, FSCN1, FSCN3,
FSD1, FSHR, FSIP2, FTH1, FTHL17, FTL, FUT4, FXR1, FXYD1, FYCO1, FYTTD1, G3BP1, GAA, GABARAPL2, GABPB1, GABRB3, GAD1, GADL1, GAL3ST4, GALC, GALE, GALNT15, GALNTL5, GAPDHS, GAPT,
GAPVD1, GAREM1, GARIN1A, GARIN1B, GARIN2, GARIN3, GARIN4, GARNL3, GART, GAS1, GASK1A, GASK1B, GBE1, GBP2, GBP4, GCC2, GCLC, GCNA, GCNT2, GCNT7, GDAP1, GDF6, GDF7, GDPD5, GEMIN4,
GET4, GFI1, GGA1, GGA3, GGN, GGPS1, GID4, GIGYF2, GIMAP2, GIMAP7, GINM1, GIPC2, GJA9, GK2, GK3, GKAP1, GLB1, GLCCI1, GLE1, GLG1, GLIPR1L1, GLIPR1L2, GLIPR2, GLIS3, GLRX2,
GLRX5, GLT8D2, GLUL, GLYR1, GMCL2, GMEB2, GML, GMNN, GMPS, GNA11, GNA12, GNA13, GNA15, GNAI2, GNAL, GNAQ, GNG11, GNG5, GNPDA1, GNPTG, GNRHR, GNS, GOLGA1, GOLGA6A, GOLGA8B,
GOLPH3, GOLT1A, GORAB, GORASP2, GOSR1, GOT1L1, GPAA1, GPAT2, GPAT3, GPATCH11, GPATCH8, GPBP1, GPBP1L1, GPC5, GPCPD1, GPD2, GPHN, GPHRA, GPN1, GPR135, GPR137, GPR157, GPR18, GPR87, GPRC5B,
GPRC5D, GPRIN1, GPS1, GPS2, GPX2, GPX4, GPX5, GRAMD1C, GRB10, GRB14, GRB7, GRHL3, GRHPR, GRID1, GRID2, GRINA, GRIPAP1, GRK2, GRK4, GRK5, GRM1, GRPEL1, GRSF1, GSC, GSG1,
GSK3A, GSN, GSTCD, GSTM1, GSTM2, GSTM3, GSTM4, GSTO2, GTF2B, GTF2H2C, GTF2H3, GTF2IRD2B, GTF3C4, GTPBP2, GTPBP4, GTSF1, GUCA1ANB-GUCA1A, GUCD1, GXYLT1, H1-7, H2AC1, H2AP, H2BC1, H2BW1, H3-3B,
H3-4, H3-5, H6PD, HACD2, HACE1, HADHA, HARBI1, HARS1, HAS3, HASPIN, HAT1, HAUS1, HAUS6, HAUS7, HBP1, HCCS, HCFC2, HDAC11, HDAC2, HDAC4, HDAC5, HDGFL1, HDHD2, HDHD5, HEATR4,
HEATR5A, HEATR9, HECTD1, HECTD3, HELLS, HENMT1, HERPUD1, HERPUD2, HEXIM2, HEY2, HGD, HHAT, HHIP, HIBADH, HIBCH, HIC2, HID1, HINFP, HINT1, HIPK1, HIPK2, HIPK4, HLF, HLTF, HM13,
HMCN2, HMGB1, HMGB4, HMGCL, HMOX1, HMX2, HNMT, HNRNPAB, HOMER2, HOMEZ, HOOK1, HOOK2, HORMAD1, HORMAD2, HOXB13, HOXB4, HP1BP3, HPD, HPGD, HPS4, HPSE2, HS2ST1, HS3ST1, HSD11B1, HSD17B2,
HSD17B3, HSD17B6, HSD3B7, HSDL2, HSF2BP, HSF5, HSFX1, HSFX2, HSFY1, HSFY2, HSP90AB1, HSPA13, HSPA14, HSPA1L, HSPA4L, HSPB7, HSPB9, HSPBAP1, HSPH1, HTR2A, HTR7, HVCN1, HYCC1, HYCC2, HYDIN,
HYLS1, HYPK, ICA1L, ICE2, IDE, IDH2, IER5, IFFO1, IFIT1, IFIT3, IFNGR1, IFT122, IFT172, IFT43, IFT54, IFT56, IFT57, IFT70A, IFT74, IFT80, IFT88, IGFBP7, IGFBPL1, IGFN1, IGLL1,
IGSF1, IGSF10, IGSF11, IHH, IHO1, IKBIP, IKBKB, IKZF2, IL11, IL12RB1, IL13RA2, IL15, IL16, IL17RD, IL17RE, IL1RAPL1, IL20, IL25, IL37, IL4I1, IL4R, IL7R, ILDR1, ILKAP, IMP4,
IMPACT, INCA1, INCENP, ING1, INHA, INHBA, INO80, INO80D, INPP4A, INPP4B, INPP5F, INSL3, INSL6, INTS1, INTS13, INTS2, INTS3, INTS6, INTS7, INTS8, IPO11, IPO13, IPO5, IPO7, IPO8,
IPPK, IQCE, IQCF1, IQCF3, IQCN, IQGAP2, IQUB, IRAG2, IRF2BP1, IRGC, IRX4, ISG15, ISG20L2, ISL1, IST1, ISY1-RAB43, ISYNA1, ITGA3, ITGA4, ITGAV, ITGB3BP, ITPRID1, ITPRID2, ITPRIP, ITPRIPL1,
IVD, IVNS1ABP, IWS1, IZUMO1, IZUMO2, IZUMO4, JAG1, JAKMIP1, JAKMIP3, JARID2, JAZF1, JHY, JPT1, JPT2, JRKL, JUN, KALRN, KANK1, KANSL1, KANSL1L, KANSL3, KASH5, KAT2A, KAT5, KAT7,
KATNAL2, KATNBL1, KAZN, KBTBD12, KBTBD6, KBTBD7, KCMF1, KCND1, KCNE1, KCNIP1, KCNJ13, KCNK6, KCNMA1, KCNMB3, KCNN4, KCNT1, KCNU1, KCTD12, KCTD17, KCTD18, KCTD19, KCTD3, KCTD9, KDELR2, KDM1A,
KDM2A, KDM2B, KDM3A, KDM4B, KDM4C, KDM4D, KDM5A, KEL, KGD4, KHDC3L, KHDRBS3, KIAA0319L, KIAA0586, KIAA1549, KIAA2013, KIDINS220, KIF18A, KIF18B, KIF1C, KIF20B, KIF21A, KIF22, KIF24, KIF26A, KIF27,
KIF2A, KIF2B, KIF2C, KIF3A, KIF3B, KIF4A, KIF6, KIF9, KIFAP3, KIFC1, KIFC3, KIN, KIZ, KLC1, KLC3, KLC4, KLF17, KLF5, KLF7, KLHDC10, KLHDC3, KLHDC9, KLHL10, KLHL11, KLHL12,
KLHL13, KLHL15, KLHL25, KLHL28, KLHL35, KLHL7, KLK11, KLK2, KLK6, KLKB1, KLRK1, KMT2B, KMT2C, KMT5A, KMT5B, KNL1, KNSTRN, KNTC1, KPNA2, KPNA4, KPNA5, KPNB1, KREMEN2, KRR1, KRT10,
KRT23, KRT33A, KRT72, KRT8, KRT80, KRTAP11-1, KRTAP21-3, KRTAP5-3, KRTAP6-2, KRTCAP2, KRTDAP, KSR2, KTN1, L1TD1, L3HYPDH, L3MBTL4, LAMB4, LAMP1, LAMP3, LAMP5, LANCL1, LANCL2, LARP1B, LARP7, LARS2,
LATS2, LBX1, LCA5, LCA5L, LCMT1, LCP2, LDHAL6B, LDHC, LDLRAD3, LDLRAD4, LEF1, LEMD1, LEMD3, LENG8, LEPROT, LETM1, LETM2, LGALS8, LGI4, LHX8, LHX9, LIAS, LIG4, LIMS1, LIMS3,
LIMS4, LIN7A, LIN7B, LIN9, LIPE, LIPJ, LLGL2, LMBR1L, LMBRD2, LMF1, LMLN, LMNTD1, LNX1, LOC100288966, LOC102724428, LOC112694756, LOXHD1, LOXL2, LOXL4, LPAR1, LPAR3, LPAR6, LPCAT4, LPGAT1, LPIN1,
LRAT, LRATD1, LRCH3, LRFN4, LRGUK, LRIF1, LRIG3, LRIT1, LRP10, LRP12, LRPPRC, LRRC19, LRRC23, LRRC27, LRRC34, LRRC37A3, LRRC37B, LRRC3B, LRRC41, LRRC43, LRRC52, LRRC55, LRRC58, LRRC69, LRRC8B,
LRRC9, LRRCC1, LRRFIP2, LRRK2, LRRN1, LRTM2, LRTM3, LRTOMT, LRWD1, LSG1, LSM14A, LSM14B, LSMEM1, LSR, LTF, LTN1, LUM, LUZP1, LUZP4, LVRN, LY86, LYAR, LYPD4, LYPD6, LYPLA1,
LYPLA2, LYRM2, LYRM9, LYSMD3, LYZL1, LYZL2, LYZL4, LYZL6, LZTFL1, LZTS2, M1AP, MACROD2, MAD1L1, MAD2L1, MADD, MAEL, MAGEA1, MAGEA11, MAGEA3, MAGEA6, MAGEA9, MAGEA9B, MAGEB1, MAGEB10, MAGEB18,
MAGEB2, MAGEB3, MAGEB4, MAGEB6, MAGED1, MAGED2, MAGED4, MAGED4B, MAGEH1, MAGI1, MAJIN, MAK16, MALT1, MAMDC2, MAMDC4, MAMLD1, MAMSTR, MAN1A1, MAN1B1, MAN2A2, MAN2C1, MANEAL, MANSC1, MAP10, MAP1LC3B,
MAP1S, MAP2K4, MAP2K7, MAP3K12, MAP3K13, MAP3K15, MAP3K2, MAP4K3, MAP4K4, MAP4K5, MAP7D2, MAP7D3, MAPK15, MAPKAPK2, MAPKBP1, MARCHF10, MARCHF7, MARCHF8, MARF1, MARVELD3, MAST2, MAT2A, MATCAP2, MATK, MATN2,
MATR3, MAU2, MB21D2, MBD1, MBD4, MBD6, MBNL1, MBNL3, MBOAT1, MBOAT2, MBTPS1, MCAT, MCCC2, MCF2, MCM10, MCM3, MCM4, MCM8, MCMDC2, MCPH1, MCU, MDC1, MDH1B, MDM4, MDN1,
MEA1, MED20, MED22, MED23, MED25, MED29, MED31, MED4, MED6, MED8, MEF2B, MEF2D, MEGF11, MEIOC, MEIS2, MEIS3, MELK, MEMO1, MEP1B, MEST, METTL13, METTL15, METTL23, METTL2B, METTL4,
MEX3B, MFAP3, MFAP3L, MFN1, MFN2, MFSD1, MFSD2A, MFSD6L, MFSD8, MGA, MGAT4C, MGST1, MIA3, MIB2, MICAL1, MICAL2, MICAL3, MICOS10-NBL1, MICU2, MIER1, MIER3, MILR1, MINDY1, MINDY3, MINDY4,
MIOS, MIPEP, MIS18A, MIS18BP1, MITD1, MIURF, MKLN1, MKRN1, MLF1, MLF2, MLLT10, MLLT3, MLLT6, MLST8, MMAB, MMP1, MMP2, MMP28, MMS22L, MMUT, MNS1, MOB2, MOB3B, MOGS, MOK,
MON2, MORC1, MORC2, MORC4, MORF4L1, MORN5, MOSMO, MOSPD2, MOV10, MOV10L1, MPC1L, MPLKIP, MPP7, MRAS, MRGPRX3, MRM1, MROH1, MROH2B, MROH7, MRPL33, MRPL36, MRPL51, MRPS18A, MRPS31, MRPS5,
MRRF, MRTFA, MRTFB, MRTO4, MS4A14, MS4A6E, MSANTD1, MSH2, MSH4, MSMB, MSMO1, MSMP, MSR1, MSTO1, MT1H, MTA3, MTBP, MTCH1, MTCL1, MTDH, MTFR1, MTFR2, MTG2, MTHFD1L, MTHFD2L,
MTM1, MTMR2, MTMR6, MTMR9, MTPAP, MTR, MTREX, MTSS1, MTUS1, MTX1, MTX2, MUC19, MUC4, MUC6, MUCL3, MXD3, MYB, MYBBP1A, MYC, MYCBP, MYCBPAP, MYEF2, MYL12A, MYL2, MYL5

Gene set: MALE REPRODUCTIVE SYSTEM
